protein complex localization (GO:0031503)
Danio rerio, FishEnrichr library GO Biological Process 2018

Set type: genes annotated to a Gene Ontology biological process

Genes (17):
dync2li1, ift56, seh1l, dync2h1, dync2i2, ift54, ift57, ift88, ift74, lca5, epb41l5, ift52, ift81, ift70, ift20, mak, ift46
